mitotic spindle microtubule depolymerization (GO:1990755)
Mus musculus, miEAA, GO Annotations indirect mature

microRNAs (2):
- mmu-miR-140-5p
- mmu-miR-876-3p
